Organism: Homo sapiens
Source: ENCORI (starBase), predicted sites supported by Argonaute CLIP-seq

Targets (1669):
JMJD8, ZFYVE21, ADAMTS1, RPS6KC1, TSPAN33, NAA30, TIMP3, HPS4, IREB2, HDAC3, DGKD, BLTP2, FBRS, ATN1, MLEC, PFN2, DCAF12, PSMD2, NRP1, DESI2, ADD3, ZDBF2, M6PR, LPIN3, PIK3R2,
MTURN, ARL2BP, KAT6B, JARID2, ATP1A3, SFXN5, HMGXB4, TMEM25, NHSL3, GATA2, SPPL3, SAMD11, RNF40, STT3B, Z83844.2, FADS1, TRIB3, TBKBP1, CCDC43, TSC22D3, IFFO2, KLF4, CALCOCO1, BMP1, RBP4,
AP1G1, GOLGA3, ATP11A, IER5L, BBC3, PEBP1, SHROOM3, CTSA, PI4KB, GALNT2, TECR, PSMD3, PRRG1, PAK4, MARCHF7, SPCS2, RNF144B, ADAT2, ARIH1, ADCY1, USP22, KLF6, FLNC, NDN, KCMF1,
LONRF1, PPM1F, IGFBP3, DUSP9, NR5A2, PPP1CC, MAP3K9, FRYL, ZFHX2, KCTD2, UBN2, GPR137, PYGO2, PTPA, PLAGL2, AHRR, G3BP2, TGM2, LGALSL, LETM1, YPEL2, DOCK1, RNMT, MAFG, AXL,
PTPRK, KMT2B, VAMP2, ZBTB4, HNRNPU, NCOA6, MEF2A, SUN1, DDX18, AP000944.5, HEG1, IER2, PHF5A, CARD10, GINS2, PLXNA3, SYNGR2, SHANK3, ISCU, ABCF3, ORAI1, SBNO1, RUSC2, RALA, SMCR8,
CSDE1, WSB1, AMER1, ZNF197, NDUFS7, SGSM3, MARK4, TMEM242, PI15, UBE2L3, TMEM259, SCN1B, RAB1B, MAFK, LONRF2, SELENOH, ATP2B1, LRRC4, DDX23, EFNA3, WLS, TM9SF4, RTBDN, CHLSN, RAB3D,
P2RX6, RAD9A, ARHGDIA, EFHD2, FOXK1, YWHAG, DDX6, TENT5C, GNAL, PCDHGA5, GNA12, CSRP1, SV2A, YIF1B, PCSK9, TPRG1L, SMARCB1, SLC25A25, MLLT1, SLC35A2, ATP1B2, AEN, TP53INP2, CD44, MCU,
SDC4, BET1L, MAD2L2, DENND5B, RTL8A, CREB5, MSL2, TBC1D16, RAB11FIP4, LPCAT3, PDGFB, ARHGEF10, TNFSF9, MGME1, RNF11, FANCA, MROH7-TTC4, SRSF1, CDC37, PCGF5, ERF, ABHD2, SERPINH1, INO80D, RNF10,
TRIM59, PRKCD, FAM168B, PLEKHM2, YKT6, PHLDA3, TOR4A, LRP6, SYT7, BRD3, NIBAN2, AAMP, AMPD2, PODXL, TRIM33, PRRC2C, SNN, FASN, RCC2, HEMK1, CNRIP1, PIK3C2A, KMT2A, ATP6V0D1, CDC25B,
EPB41L4B, KLHL12, FXYD5, RAVER1, MIGA2, PTPN11, SLC16A1, USF1, NELFB, RASA3, DNAJB2, GUCY1A2, LY6E, FNDC3B, ZSCAN2, PCDHGA3, SPTLC1, PDE1C, ADM2, CDC42, MGAT4A, USP7, TKT, PWWP3A, ZFP36L1,
AC007192.1, LZTS3, GRAMD1A, SUGP2, RBM8A, ARHGEF2, TMEM129, SIK1, CASP7, STBD1, GLE1, PCDHGB5, EIF4B, GAN, XRCC3, HOXC4, SYP, VPS26A, MTAP, OSBP, PTGR3, STRN3, TEAD1, PIM2, SLC25A10,
XYLT1, AL022238.3, SIPA1L3, LDAH, TRAFD1, ERP29, FGFBP3, TFAP2A, AZIN1, ITGA5, CBX3, BAHD1, ZBTB40, SIPA1L2, TIMM13, HIF1AN, ZFAND3, PSMD11, NAA60, CAB39, FAM53B, TTC38, PREB, TMEM100, WIPF2,
SEMA6A, CDC42EP2, PIP5K1A, ZNF282, ZC3H7B, TFAP4, RAB39B, TMEM184B, ORAI2, CYB5B, SLC38A12, SRL, TGFBRAP1, MDFIC, MAZ, GMPPB, PCDHGB4, IGF1R, DSCAM, SAMD4B, UBN1, SENP3-EIF4A1, TGOLN2, ZDHHC18, NLGN2,
TMEM167A, TLE3, PCDHGA10, OTUB1, ZNF783, SH3PXD2A, CCND1, TNRC18, SPATA2L, CBX5, KCTD15, SCRT2, AQP3, RAPH1, CPNE3, CEP85, HOXB8, CCDC78, APCDD1L, EHMT1, AC069288.1, ATP1B1, ZDHHC5, PTPRJ, OTULIN,
B4GALT1, HTATIP2, UBALD2, MLLT6, CLDN5, SYNJ2, BAK1, CACNB4, RAB11FIP1, ANO9, TRAF3, PLXNB2, CDT1, MAP7D1, GALNT10, MXI1, GBF1, AC068831.6, BLOC1S6, TBC1D24, TFRC, FOXO3, PLEKHB2, PGF, SLC39A13,
NISCH, PPP6R2, LIN7A, BPNT2, UBE2Z, GDI1, MON1B, AC026954.2, CCAR2, SOX11, PPIF, CSNK1A1, STX6, ZFYVE27, RELL1, CREBBP, JMY, ZNF609, ZSWIM4, RPL27A, JAG1, EXOC7, BTBD3, NECTIN2, UBE3C,
COL5A3, IFRD2, ZNF106, RTL8C, PPM1B, TMEM184A, NDUFB10, PIN1, TSPAN17, GCC2, STX7, ACVR2B, FSCN1, BCAT1, SPRY4, MAT2A, KMT5C, PCBP4, PGPEP1, NIN, LRRC20, PCDHGA8, PLOD3, PDE4B, CDV3,
TXNRD1, FKRP, SH3BP5, CDC25A, STK40, CHD4, ERGIC1, CDC27, EIF3J, ZMIZ2, TP53I11, GPRIN3, LAMC1, ATXN7L3, HTRA2, HBP1, NRBP1, IGF2BP3, PALM2AKAP2, CCNG2, SPSB4, ATXN2, SMURF1, RBFOX2, OXCT1,
POLE, SPTBN2, B2M, DOCK9, UBE2D4, PIGM, DOCK8, TUSC2, ARHGEF17, GIT1, TMEM201, ZNF549, DBN1, FAM168A, TFDP2, TTC19, TOMM20, PRR13, KDM4B, TGFB1I1, ZCCHC24, NDOR1, DERPC, SLC2A13, ZNF770,
SOCS1, RBM22, AR, ILRUN, ASB1, RILPL2, ARHGAP5, PER1, HOXC6, NACC2, LEPROT, EIF4EBP1, AAK1, SLC4A7, IL17RE, RPS6KA4, RNF185, DAP, SYNGAP1, HSPG2, POLR2E, RAP1GAP2, COASY, HMGN4, ZNF428,
TMEM263, PKP3, RNF44, EPSTI1, CNTFR, MYO18A, UPF1, FIBCD1, ENSA, TM4SF1, IGFBP5, ASB13, DPP6, LMNB2, TIPE1, COPS7A, ENO2, HNRNPF, ARL2, HMGN1, VANGL1, NTN1, PCDH1, ELL, ABL2,
AMD1, KMT2D, IL6ST, RAP2B, ELOVL5, PTAR1, BSDC1, CTU1, PLXND1, PMEPA1, TMBIM1, CHRNA2, PRMT1, PPP3CA, CEBPA, PLXNA2, KDM5C, KANK2, TOR1B, ZNF212, PPP5C, SPNS1, TMEM183A, CHST3, STX16,
FAM219A, APH1A, KLF16, NDRG1, NDRG3, PCDHGB7, SLC6A8, SCAMP5, RO60, ZBTB7A, GANAB, PXN, RBM20, PDE2A, ARHGAP33, COA5, ANO7, ERH, GNAZ, WNT5A, RELT, TNPO2, IFNAR1, NUDT21, MTX3,
HCFC1, C9orf78, RAB21, PRSS22, RAPGEF5, PLK3, HOXB13, CSK, VASP, ST6GALNAC6, BEX4, RANBP9, ITGA6, LGR4, UBE2J2, GID8, HMGB1, RANBP3, MCL1, FAM20B, SIX4, ATG16L1, SAP18, HMG20B, CCDC88C,
HDLBP, SEC22C, PITX1, ITPR3, DCAF8, CTDSP1, TSPAN3, ECPAS, SUN2, LRRC14, SREBF1, DEPP1, KIRREL1, DUSP2, PTDSS1, GGCT, NAP1L4, FBXO9, CREB1, MARK2, ARFRP1, FRAT2, CMPK1, DSC2, PPP1R8,
CELSR2, XPO7, BAHCC1, UBQLN4, PTPRS, FKBP8, NIPSNAP1, DCUN1D3, STMN3, GALNS, AC015813.2, EHD1, CCND3, RNF141, TSKU, HDGF, E2F7, SLC35E2B, GATAD2B, DDN, RAPGEF1, PSKH1, ITGB4, TMT1A, POLDIP3,
PSMG1, CENPN, FBXO41, NXF1, NF1, GRAMD4, TTC4, RGMB, SLC6A9, TMEM63B, CSPG4, PDPK1, OGT, CERS1, FN1, TOLLIP, JAZF1, AGO1, CTSD, CDCA8, NDRG4, ANPEP, TUBGCP6, RNASE1, CENPO,
NFE2L1, RELA, FAM8A1, ANKRD52, UBE2W, NOP9, WNK1, PHC3, BCL2L2, FCGR3A, MYPOP, ZNF419, NPTXR, EHD4, SLC19A1, PCYT1A, MARCKSL1, PCBD1, ZBTB38, ZKSCAN1, UBE2H, SEC16A, PLD3, TBX3, CCNT2,
BTG2, PVR, CNN2, SNAI1, UBFD1, GNA11, OAZ2, PIK3R3, BCL9L, IL17RD, ACER2, WARS1, KIF26A, SH2B1, VCP, UNC13A, PKDCC, EFNA5, PPARD, ZSCAN25, MYBL2, ARPIN, PCDHGC3, MACIR, AKT3,
SUMO3, DCTD, ARID2, BCL2L1, THEM6, CHMP1A, SLC61A1, YPEL3, TGFBR2, ADAP1, CSTF2T, MYADM, PCDHGC4, NRXN2, SLC43A3, SRRM2, C1QBP, EIF4G1, TARDBP, KCNIP2, TGFB1, ZNF687, NFIC, ATP2B2, HYOU1,
DUSP3, SNW1, IST1, RASAL2, FADS2, DFFB, SEC61A1, ZNF566, RDH11, GON4L, SUCO, KLHL18, ATP9A, SMAD7, SH3PXD2B, SETX, TJP1, DCP2, PRR12, ABI1, WFS1, DUSP16, TMED9, NUP160, APOB,
ZNF318, CRTAP, DEPTOR, IPO7, GPRC5B, NUCB1, PHLDB1, FKBP1A, VCL, IL18BP, DCLRE1B, PDE4A, ATP6V0E2, CELSR3, MAMSTR, ADAM11, NUP62, MAPKBP1, H3-3B, EDA, SENP5, DST, IRF2BP1, GORASP2, APLN,
PLEC, TUBA1C, ARL5B, CHST14, LCOR, FAM169A, CHMP7, TNS1, FNBP1L, SYNM, PTPRF, NKAIN2, MIEF2, TMED8, AUTS2, REPIN1, ZDHHC9, ELK1, CBX8, ABCB8, PACS2, RFFL, FAM199X, PBRM1, POFUT1,
CHRNB2, MTERF4, TCAIM, FLNA, XPOT, WDR5, PIK3C2B, HERC4, EGR3, DDI2, ZNF579, CCN2, SELENON, FGFR1, ZNF740, LDB1, OCRL, TAGLN2, NEURL4, DERL1, AC011511.4, C8orf82, PIP4K2A, STK16, TNRC6B,
GRINA, LASP1, XPO1, ADAM10, VPS39, ARID3A, KCNJ10, ETS2, GAS1, CPEB2, SCN8A, GPR153, IGDCC3, PPFIA3, SECISBP2L, RFK, NSMF, MEGF8, RARA, GSK3B, FZD5, MRPL49, ARHGEF12, MED24, CTSB,
TRPM7, ZNF562, BCL2L2-PABPN1, ACSL3, AMMECR1, COX8A, MRM2, S100PBP, GIGYF1, TMEM185B, PLXNA1, MED13, PIK3CB, RPL37, MYO1C, VAMP4, SLC5A3, DEF8, VHL, ARK2N, NIPAL3, ZMAT2, MAP2K7, TADA2B, FAM47E-STBD1,
PDCD6-AHRR, EGR1, CCT3, PHACTR2, IL6R, NAA50, EPN2, ADCY9, PSAP, BCL2L13, SCML1, TNFRSF10B, ELOVL6, CLCN4, ZFP36, PPP1R9B, ATP6V0A1, RBM4, RNF220, MAN2A1, E2F6, UPRT, DPYSL5, ARPC5L, SLC1A5,
CDC42SE1, ANO6, ZNF276, IP6K2, COL12A1, ZBTB45, ARNT, MID1IP1, AKT1, MSI2, BTLA, UHMK1, TOP1, PAQR3, PRKAG1, OCIAD1, TNFRSF12A, SERTAD4, SLC7A1, GTPBP1, ACTR2, PAFAH1B1, DBNDD1, SUDS3, WDR83OS,
CHST2, GM2A, GPATCH8, PLAG1, ITGA2, CTDNEP1, STARD3, SPIN1, CPTP, IGF2R, RBMS2, TGFBR3, MOB1B, NOL9, B3GAT3, SNX30, AKT2, DCTN1, PPP2R5A, TMEM35A, PSMD13, PCDHGA11, TBX2, AP002990.1, SUV39H2,
PDAP1, SLC7A5, AKR7A2, ZFP41, NF2, LEPROTL1, CDIPT, MTMR1, CCL20, BRD4, NFIB, PEX26, KHSRP, PSMC3IP, TXLNA, SSH2, KIF1A, XPC, CTPS1, PMP22, SRSF5, B4GALT5, EEF1G, NUS1, STX3,
SEMA4C, INHBB, EIF3B, HMGCS1, SHISA5, DCTN2, SMARCD2, STPG1, KIF13B, CLUH, FAM53C, UBR3, NSG1, SETDB1, JRK, TMED10, VTI1A, UGGT1, DCTN5, CDC42EP1, ARL8A, ZNF37A, SLC12A2, GOSR2, UGT8,
RUBCN, HIC2, ADCY6, USP36, HELLS, GATD1, MED1, CD63, CNNM4, GREB1, STK35, CBFA2T3, CHTF8, RER1, ITCH, CDC42EP4, CBX2, DTX2, SMAD2, RAD23B, JPH4, FSTL3, TAF3, ALDH4A1, HSPA5,
CACNG8, NHERF2, TRIM36, CRB3, API5, GADD45A, GLYR1, LATS2, CALR, KBTBD11-OT1, TULP4, KLHDC3, MAML1, MOV10, DAAM2, TMEM250, NCLN, ZBTB34, VAMP3, PCDHGB3, ITGB3, EFNB2, TMEM164, STX4, TCTA,
GPCPD1, CFL1, TLK1, SLC9A1, PHACTR4, CCNJ, SIGMAR1, SCD, PTRH1, HNRNPDL, TFE3, C6orf89, HMGCR, NCDN, STX1B, GAS6, EGR2, AFF4, DHRS3, PPP1R14C, SLC25A36, KCTD5, CAMSAP2, USF3, ESS2,
SIDT2, PRR15, CLN6, LOXL2, NFYC, SPOCK2, G2E3, KDM4A, TTYH3, IGSF3, EPN1, TRIO, KLF9, PCDHGA2, HNRNPA0, CEP170B, BCAS3, FCF1, SOX4, RNF216, MTF1, SLC35H1, TRAPPC14, ZNF516, GET4,
CRTC2, EDC3, PFKFB3, IQSEC2, OSBPL3, PTPRU, NDUFA10, MRPS25, RBM14-RBM4, PLPPR2, TNKS2, BZW1, NME4, DLD, EMSY, E2F1, CYSTM1, GBA2, USP12, PRPS1, MN1, RC3H1, NKTR, CCDC106, HELZ,
ATXN2L, PURB, SLF2, BTBD7, SLC45A4, TGIF2, SLC43A1, URB1, SLC46A1, EFNA4, INSR, ATXN1, RPIA, KBTBD11, TMEM178B, DGKZ, ELOVL4, ZC3H12C, CHRNE, ZNF512B, NECTIN1, DAPK3, KREMEN2, HPCA, CLK2,
DPP7, SDC1, MUL1, FMNL3, ORMDL1, PEA15, MAP4K4, CRTC3, SCAP, ZNRF3, RIMS4, DCUN1D4, INPPL1, SLC23A2, HACD2, GPN1, ATP1A1, NRARP, SCARB1, GABARAPL1, JADE2, MEF2D, GGA2, SETD5, PRC1,
WDTC1, PREX1, BAG1, THSD4, ZBTB14, ZNF385A, CDPF1, AP1S1, DBNL, TMX3, DENND4B, DYNC1LI2, CNOT1, PCDHGA9, GTF2A1, TSPAN1, STX17, MED23, HK1, RNF144A, CYP26B1, ZNF513, KIF1C, LRATD2, ERMN,
YARS1, SNRPA, SENP7, SET, MAP1B, FLVCR1, MTSS2, NUCKS1, PC, RARG, MAP3K14, SLC6A6, ZNF664, ROCK2, AC010422.8, NDST1, RFC4, CUX1, WDR36, ZIC5, NOVA2, PARD6B, ADAR, SNIP1, PCDHGB6,
MEX3A, NPLOC4, LPCAT1, BRPF1, ADARB1, ZFP36L2, FOXP4, RUNX1T1, WWC1, MAGEE1, BTBD1, CAMSAP3, FUBP1, GGA1, CYB561, ZER1, PCDHGB2, CERK, CANT1, DSTYK, DAZAP1, CSNK1G2, TP53BP2, PCDHGA7, ZC3HAV1,
RPS6KB2, SERBP1, PHAF1, TMED2, CNTNAP1, STK4, DUS1L, ITM2C, PLOD2, RBM33, B3GNT2, CCDC186, C6orf120, EMP1, SEC24C, PHF6, MAU2, ATF3, AGAP3, CAD, RNASEK, CYP1B1, RC3H2, MRPL19, NPTX1,
PIM3, GRHL2, TRIM5, SORT1, SZRD1, TJAP1, RFNG, AKT1S1, SELENOW, FBXL19, BLOC1S3, PCDHGA12, CLCN7, IP6K1, SAPCD2, XIAP, NSD2, PTPN18, ZNF362, CAP1, SREBF2, STMN4, ARL4C, PDIA3, PDS5B,
NOTCH2, DNM2, MEPCE, SH2B3, HMGA1, NKX2-4, DAG1, NACC1, STARD7, IGF2BP1, MTMR6, MINK1, TNRC6A, ZC3H12A, SLC44A1, NFAT5, ZNF618, CEMIP2, MAP4, UQCC1, NBL1, HAGHL, PPP1CA, ATG4D, ZNF263,
PYGO1, PCDHGA4, MYDGF, GK5, RTL6, ANGEL2, CNP, MTUS1, RAP1B, CDC50A, AGPAT3, MLF2, AC132217.2, EEIG1, SNX1, TAGLN, MIER2, AP2A1, MNT, MOBP, CALM1, FRMD8, SRRM4, ADD1, ZNF704,
UVRAG, ZBTB18, CYB5R3, RNF169, ETS1, GSE1, FAIM2, LIMD2, IBA57, AC013717.1, IPO8, R3HDM1, SELENOT, UBP1, CIC, KBTBD2, MAPK1IP1L, NFYA, CSNK1E, AP3M2, GOLM1, LMO4, LUZP1, FBXO46, HNRNPUL1,
PRDX6, PIP4P1, ZFYVE9, CD81, PFDN1, E2F4, CD276, TATDN2, RETREG3, CCL7, HNRNPK, EIF4H, EPHB4, CCDC117, RIMKLB, CAVIN1, TAMALIN, NTRK2, TUBB2B, PPP1R13B, PCDHGA6, FOXP1, TSPYL2, LAMP1, STIMATE,
TRAM2, SLC6A15, KPNA6, FHIP2A, SERTAD2, LMTK2, CADM4, PROSER1, CHD7, CEP55, SMG1, TARS2, STK38, TNFAIP3, PPP2R5D, TBL1X, OPCML, IL11, SLC7A6, RPL23, CBX6, SLC17A5, ONECUT2, PCDHGB1, GAA,
APPBP2, NMT1, NCOA3, PIGQ, CDK16, SLC2A4RG, RRAS, WASF2, CLSTN1, CCND2, SULT4A1, PTP4A2, MGAT5, TPM4, TNFAIP1, VEZT, AJUBA, PLEKHG4, HNRNPUL2, EXTL3, IGF2, TMED7, CERS2, SDHC, RHBDF2,
RERE, MSL1, MEX3B, BAX, MAP3K2, ELOVL1, RAB5B, PDE3B, PRKX, FAM43A, POLR1G, AL157935.2, PDXK, ZSWIM8, CCDC93, SNX5, UBAP2L, HLF, KIAA2013, SP2, FH, BIRC5, RAB35, CLDN6, ARHGAP35,
PRRT2, ALYREF, ZNF787, WDR48, FRMD6, MIS18A, LNPEP, IPO9, GNL3L, NUMBL, TOMM70, HDHD2, BCL7A, AAGAB, LPGAT1, ANLN, NR4A1, YAP1, KPNB1, MAG, CHCHD2, TOMM40, ZNF451, COL4A2, NUFIP2,
AC012254.2, S100A6, COPE, DDIT4, PABPN1, MKNK2, NCKIPSD, CDKN1A, NPR2, TET3, C2orf69, ATF2, RBM19, ARRDC3, CRY2, HIPK1, PKD1, CDK5R1, CD93, YY1AP1, SRRM3, THRB, TMPPE, ITPRIPL2, FYCO1,
ZNF444, CLTC, MTA2, AP2B1, QSOX2, BTN2A1, KIF3A, MRTFA, NAPA, IER5, LRRC8B, MAPK8IP2, RABL6, ASPNAT, ULK3, AMOT, PCDHGC5, ZNF229, DYRK1B, CACUL1, CDCA4, SCAF1, BGN, GNAI2, HNRNPUL2-BSCL2,
MATCAP1, SMARCC1, MKLN1, PGAM1, MIDN, KAZN, YME1L1, TMEM214, KLHL42, HACD3, SELENOI, MMP14, DHCR24, BCL2L11, ZBTB7B, ARF3, DNAAF9, RNF121, PCDHGA1, DNAJB12, CMTM4, MIMS2, PEPD, SIX5, UBTF,
ARID3B, PPTC7, ACVR1B, CELF1, SLC25A11, OSBPL5, ACTR1A, NAB2, ZPR1, CASK, EIF4A1, IL1R1, EZH1, MAP3K3, PDXP, MPRIP, MAPKAPK2, RNF122, AMFR, MBD6, ZDHHC17, GLCE, CPSF6, TLNRD1, MFSD12,
CAMKK2, CCT5, DMTN, PDPR, GRK6, BAZ2A, PIKFYVE, ARF6, CD2BP2, TBC1D9B, R3HDM4, KDM2A, PFN1, TMA16, ADGRG1, FURIN, TMEM245, ZNF264, PPP4C, IRS2, CTDSP2, SURF4, UTRN, SUPT5H, KCNC4,
TRIM25, DOLPP1, ZFYVE26, SAP130, OPA3, CSNK2A1, FASTK, APP, GPR107, ATXN1L, STC2, PNPLA6, RASD1, REXO1, NEO1, ASS1, CYTH3, USF2, VAMP7

microRNA: hsa-miR-361-3p
